Gene set: TNFRSF6 -> HSF1 Signaling
Species: Homo sapiens
Database: Enrichr library Elsevier Pathway Collection
Set type: genes taking part in a curated pathway
Resource: http://www.transgene.ru/disease-pathways/

Genes (15):
- DAXX (death domain associated protein)
- FAS (Fas cell surface death receptor)
- FASLG (Fas ligand)
- HSF1 (heat shock transcription factor 1)
- MAP2K1 (mitogen-activated protein kinase kinase 1)
- MAP2K2 (mitogen-activated protein kinase kinase 2)
- MAP2K4 (mitogen-activated protein kinase kinase 4)
- MAP2K7 (mitogen-activated protein kinase kinase 7)
- MAP3K1 (mitogen-activated protein kinase kinase kinase 1)
- MAP3K5 (mitogen-activated protein kinase kinase kinase 5)
- MAPK1 (mitogen-activated protein kinase 1)
- MAPK3 (mitogen-activated protein kinase 3)
- MAPK8 (mitogen-activated protein kinase 8)
- TRADD (TNFRSF1A associated via death domain)
- TRAF2 (TNF receptor associated factor 2)
